# RBM5-AS1 (RBM5 antisense RNA 1)

Organism: Homo sapiens
Source: LncTarD

Positively regulated targets (1):
- YAP1 (Yes1 associated transcriptional regulator): Oral squamous cell carcinoma, ceRNA(miR-1285-3p), cell proliferation(+);cell invasion(+);cell migration(+); PMID 31869662
